P granule
Macaca mulatta, Gene Ontology annotations

A small cytoplasmic, non-membranous RNA/protein complex aggregate in the primordial germ cells of many higher eukaryotes.

Identifier: GO:0043186
Parent terms: is a cytoplasmic ribonucleoprotein granule; part of germ plasm
Child terms with annotated genes: pi-body (5); piP-body (4)
Aspect: cellular component
Evidence codes: IBA biological aspect of ancestor; IEA electronic annotation

Genes annotated directly (6):
- MAEL (maelstrom spermatogenic transposon silencer): located in, IEA
- CARHSP1 (calcium regulated heat stable protein 1): located in, IEA
- TDRD7 (tudor domain containing 7): is active in, IBA | located in, IEA
- TDRKH (tudor and KH domain containing): located in, IEA | is active in, IBA
- PIWIL2 (piwi like RNA-mediated gene silencing 2): is active in, IBA | located in, IEA
- TDRD1 (tudor domain containing 1): is active in, IBA | located in, IEA

Genes annotated directly: is active in, IBA (12):
DDX3X, DDX3Y, DDX4, HELZ, HELZ2, MOV10, MOV10L1, PIWIL1, PIWIL3, PIWIL4, SNRPG, TDRD6

Further genes annotated to more specific terms (4):
GTSF1, ASZ1, TDRD5, TDRD9
